Congenital adrenal hyperplasia
Homo sapiens, Enrichr library Jensen DISEASES

Set type: genes associated with a disease
Resource: http://diseases.jensenlab.org/

Genes (28):
- POMC (proopiomelanocortin)
- C4B (complement C4B (Chido/Rodgers blood group))
- FDX1 (ferredoxin 1)
- CYP11B1 (cytochrome P450 family 11 subfamily B member 1)
- NR5A1 (nuclear receptor subfamily 5 group A member 1)
- C4A (complement C4A (Chido/Rodgers blood group))
- FDXR (ferredoxin reductase)
- SULT2A1 (sulfotransferase family 2A member 1)
- CYP11B2 (cytochrome P450 family 11 subfamily B member 2)
- CYP19A1 (cytochrome P450 family 19 subfamily A member 1)
- HLA-B (major histocompatibility complex, class I, B)
- CYP17A1 (cytochrome P450 family 17 subfamily A member 1)
- STAR (steroidogenic acute regulatory protein)
- SCNN1G (sodium channel epithelial 1 subunit gamma)
- NDUFA6 (NADH:ubiquinone oxidoreductase subunit A6)
- CYP21A2 (cytochrome P450 family 21 subfamily A member 2)
- SRY (sex determining region Y)
- HSD11B2 (hydroxysteroid 11-beta dehydrogenase 2)
- MC2R (melanocortin 2 receptor)
- HSD3B1 (hydroxy-delta-5-steroid dehydrogenase, 3 beta- and steroid delta-isomerase 1)
- HSD3B2 (hydroxy-delta-5-steroid dehydrogenase, 3 beta- and steroid delta-isomerase 2)
- ACADM (acyl-CoA dehydrogenase medium chain)
- CYP2B6 (cytochrome P450 family 2 subfamily B member 6)
- TNXB (tenascin XB)
- NR0B1 (nuclear receptor subfamily 0 group B member 1)
- NNT (nicotinamide nucleotide transhydrogenase)
- SUCO (SUN domain containing ossification factor)
- CYP11A1 (cytochrome P450 family 11 subfamily A member 1)
